Sleep-wake cycle disturbance
Homo sapiens, DisGeNET, all sources

UMLS: C1833362
Class: Finding

Score 0.1 to 0.3 (10):
- APOE (apolipoprotein E)
- CSNK1D (casein kinase 1 delta)
- DHCR7 (7-dehydrocholesterol reductase)
- GRIA3 (glutamate ionotropic receptor AMPA type subunit 3)
- PSEN2 (presenilin 2)
- UBE3A (ubiquitin protein ligase E3A)
- PER2 (period circadian regulator 2)
- NRXN1 (neurexin 1)
- CNTNAP2 (contactin associated protein 2)
- KIF15 (kinesin family member 15)
